development of primary sexual characteristics (GO:0045137)
Homo sapiens, miEAA, GO Annotations indirect mature

microRNAs (78):
- hsa-miR-6768-5p
- hsa-miR-6799-3p
- hsa-miR-222-3p
- hsa-miR-92a-3p
- hsa-miR-377-3p
- hsa-miR-362-3p
- hsa-miR-5003-5p
- hsa-miR-646
- hsa-miR-940
- hsa-miR-6133
- hsa-miR-4524b-5p
- hsa-miR-127-5p
- hsa-miR-4733-3p
- hsa-miR-4524a-5p
- hsa-miR-4510
- hsa-miR-4722-5p
- hsa-miR-1321
- hsa-miR-874-3p
- hsa-miR-4728-5p
- hsa-miR-3173-5p
- hsa-miR-4779
- hsa-miR-16-5p
- hsa-miR-1249-5p
- hsa-miR-4692
- hsa-miR-6804-5p
- hsa-miR-30d-5p
- hsa-miR-138-1-3p
- hsa-miR-6785-5p
- hsa-miR-424-5p
- hsa-miR-4756-5p
- hsa-miR-584-3p
- hsa-miR-5003-3p
- hsa-miR-149-3p
- hsa-miR-6838-5p
- hsa-miR-6883-5p
- hsa-miR-503-5p
- hsa-miR-3064-3p
- hsa-miR-6129
- hsa-miR-6893-5p
- hsa-miR-15b-5p
- hsa-miR-6808-5p
- hsa-miR-29c-3p
- hsa-miR-8064
- hsa-miR-548c-3p
- hsa-miR-30a-5p
- hsa-miR-30e-5p
- hsa-miR-195-5p
- hsa-miR-3121-3p
- hsa-miR-7843-3p
- hsa-miR-885-3p
- hsa-miR-3148
- hsa-miR-545-3p
- hsa-miR-4739
- hsa-miR-29b-3p
- hsa-miR-124-3p
- hsa-miR-8485
- hsa-miR-186-5p
- hsa-miR-30b-5p
- hsa-miR-497-5p
- hsa-miR-1-3p
- hsa-miR-4803
- hsa-miR-30c-5p
- hsa-miR-7976
- hsa-miR-4715-3p
- hsa-miR-6127
- hsa-miR-934
- hsa-miR-29a-3p
- hsa-miR-4317
- hsa-miR-146b-3p
- hsa-miR-4719
- hsa-miR-15a-5p
- hsa-miR-4514
- hsa-miR-6812-3p
- hsa-miR-6130
- hsa-miR-6797-5p
- hsa-miR-4635
- hsa-miR-3157-3p
- hsa-miR-329-3p
